Organism: Aspergillus nidulans FGSC A4
Source: Gene Ontology annotations
Aspect: molecular function
Evidence codes: IBA biological aspect of ancestor; IEA electronic annotation

Genes annotated directly: enables, IEA (145):
ANIA_06835, ANIA_08920, ccp1, ANIA_08004, ANIA_10647, ANIA_05478, ANIA_09030, ANIA_10259, ANIA_00606, stcF, ANIA_08510, asqL, ANIA_07359, ANIA_05028, ANIA_07881, ANIA_03917, ANIA_01397, ANIA_01598, ANIA_03253, ANIA_05360, ANIA_09296, ANIA_10479, ANIA_06101, ANIA_04051, ANIA_06787,
ANIA_02509, apdE, ANIA_08952, ANIA_01703, ANIA_08283, ANIA_00459, ANIA_04424, ANIA_07131, ANIA_09214, ANIA_02610, ANIA_10613, ANIA_05665, cicH, ANIA_04135, ANIA_06434, ANIA_10435, ANIA_05335, ANIA_07772, ANIA_10704, ANIA_05998, ausG, ANIA_08358, niiA, ANIA_01601, ANIA_08905,
ANIA_10101, ANIA_08919, fmaG, ANIA_03272, ANIA_03609, ANIA_02596, ANIA_10776, ANIA_10389, ANIA_06485, ANIA_01087, ANIA_01858, ANIA_08078, ANIA_03275, ANIA_09108, ANIA_10811, ANIA_03862, ANIA_05433, ANIA_02727, ANIA_07600, alnD, erg5, ANIA_07522, ANIA_01737, ANIA_00357, ANIA_06320,
ANIA_05837, niaD, ANIA_03349, ANIA_08437, ANIA_08309, ppoA, ANIA_00918, fhpA, ausR, ANIA_03522, ANIA_06057, ANIA_07932, ANIA_01884, ANIA_07984, ANIA_04117, ANIA_06414, ANIA_08250, ANIA_05146, ANIA_03281, ANIA_10950, ANIA_10887, ANIA_02040, ANIA_07399, ANIA_10028, ANIA_01794,
ANIA_03256, ANIA_00338, ANIA_06731, ivoC, ANIA_06394, ANIA_04939, ANIA_02706, ANIA_09007, ANIA_03497, ANIA_03901, ANIA_01901, ANIA_02347, ANID_20014, stcS, ANIA_07066, ANIA_04329, ANIA_10617, ANIA_08530, ANIA_02607, AN5440, ANIA_09313, stcB, ANIA_04643, ANIA_06407, ANIA_03225,
ausI, ANIA_11192, ANIA_05553, ANIA_09384, ANIA_08338, ANIA_01748, stcL, ANIA_08139, cycA, apdB, ANIA_09210, ANIA_08184, ANIA_03798, ANIA_07773, ANIA_07969, ANIA_08615, ANIA_08438, ANIA_11142, ANIA_06321, ANIA_08141

Genes annotated directly: enables, IBA; IEA (8):
ANIA_02069, ANIA_05828, ANIA_08553, ANIA_11220, catA, catB, fgaCat, katG

Genes annotated directly: enables, IBA (5):
- ANIA_08058 (putative sulfite oxidase)
- ANIA_00896 (CybS family protein)
- ANIA_02778
- ANIA_08449 (putative nitrate reductase)
- ANIA_08420

GO term: heme binding
Binding to a heme, a compound composed of iron complexed in a porphyrin (tetrapyrrole) ring.
Identifier: GO:0020037
Synonyms: haem binding
Parent terms: is a tetrapyrrole binding
